CA4_192, allen brain
Homo sapiens, Human Reference Atlas ASCT+B tables

Located in: hippocampal gyrus (formation)
Organ: allen brain
References: Siletti, Kimberly et al. 2022. "Transcriptomic diversity of cell types across the adult human brain." bioRxiv. https://doi.org/10.1101/2022.10.12.511898; https://doi.org/10.1101/2022.10.12.511898

Gene markers (3):
- ATP10A (ATPase phospholipid transporting 10A (putative))
- CASR (calcium sensing receptor)
- ITGA4 (integrin subunit alpha 4)
